# MP_ABNORMAL_XENOBIOTIC_INDUCED_MORBIDITY_MORTALITY

Organism: Mus musculus
Source: MSigDB 2026.2.Mm, Mammalian Phenotype Ontology

any anomaly in induction of a diseased state or death caused by a compound foreign to living organisms

Members (168):
Sdc4, Fcmr, Foxo3, Bche, Gatm, Tiparp, Ryr1, Ip6k2, Ivns1abp, Htr2c, Vasn, Blmh, Skil, Rgs4, Cacna1a, Parg, Gclm, Gsta3, Insr, Pglyrp4, Fah, Mtdh, Kif4, Cnr1, Apod,
Mgst2, Serpine1, Dock2, Usp38, Mir451a, Pik3cb, Abcc1, Dnase1, Oprm1, Trp53, Atp1a3, Rhbdd3, Pcsk1, Ing4, Nod2, Uimc1, Mbtps1, Atf6, Sbspon, Cdadc1, Apba3, Rassf5, Slc5a7, Cat, Brca1,
Hgfac, Pglyrp2, Rbfox3, Alg13, Npy1r, Ltb, Ptgs2, St3gal5, Pglyrp3, Sod1, Mus81, Kdm1a, Ffar2, Ace, Yipf6, Lat2, Rad54l, Faim, Hp, Ccl2, Il6st, Il12b, Mir139, Nfe2l2, Slco1b2,
Sostdc1, Mecom, Fpr2, Utrn, Anxa1, Jam2, Ifng, Slc4a1, Rad54b, Ahr, Ercc1, Htr7, Nlrp6, Il23a, Il27ra, Mir144, Map3k8, Socs1, Il12a, Adh5, Mto1, Pglyrp1, Tigar, Trp53inp1, Drd2,
Casp4, Gnai2, Clec4e, A4galt, Ang, Vdr, Kit, Slc25a47, Fan1, Irf1, Nrg1, Ociad1, Nwd1, Srxn1, Pparg, Pnpla6, Hpcal1, Mst1r, Sirt2, Ptgs1, Kcnk2, Fyn, B3gnt6, Rangrf, Peli1,
Crlf2, Drd1, Npy2r, Plcl1, Tnfrsf14, Cpa3, Babam1, Npas4, Gnaz, Nos1ap, Cyp2e1, Cdkn1a, Zfp148, Clec4d, Xpo7, Dclre1a, Glp2r, Ighg1, Cd209a, Mmp7, Zdhhc9, Abcb6, Dusp1, Wwp2, Muc2,
Fcer1g, Cyp1a1, Lemd2, Mmp9, Tpmt, Il33, Klk8, Echs1, Tslp, Tnfrsf1a, Ache, Als2, Bag5, Creb3l3, Rnf186, Rhbdd1, Grm7, Fads1

Exact source: MP:0009765
